Cell type: Polymorphonuclear myeloid-derived suppressor cell, Peripheral blood, Breast Cancer
Species: Homo sapiens
Database: CellMarker 2.0
Papers: SPARC Is a New Myeloid-Derived Suppressor Cell Marker Licensing Suppressive Activities. Frontiers in immunology 2019 (PMID 31281314)
Tissue: Peripheral blood
Condition: Breast Cancer

Marker genes (3):
- CD33 (CD33 molecule): experiment (PMID 31281314)
- FUT4 (fucosyltransferase 4): reported as CD15; experiment (PMID 31281314)
- ITGAM (integrin subunit alpha M): experiment (PMID 31281314)
